TAOK3 (TAO kinase 3)
Homo sapiens, PTMsigDB

Category: kinase substrate sites from in vitro kinase-to-phosphosite screens

Substrates and sites (13):
- ACTN4 (actinin alpha 4): S507
- ANXA2 (annexin A2): S26
- CAPZB (capping actin protein of muscle Z-line subunit beta): T186
- FTSJ3 (FtsJ RNA 2'-O-methyltransferase 3): S688
- HNRNPH3 (heterogeneous nuclear ribonucleoprotein H3): S167
- IFI27L1 (interferon alpha inducible protein 27 like 1): S5
- INF2 (inverted formin 2): T1206
- PTGES3 (prostaglandin E synthase 3): S85
- RPS27A (ribosomal protein S27a): T55
- RPS8 (ribosomal protein S8): S159
- SRPK1 (SRSF protein kinase 1): S35
- TAOK3 (TAO kinase 3): S324; S331; S442; T316
- TPI1 (triosephosphate isomerase 1): T176
